GO term: tendon formation
Species: Homo sapiens
Database: Gene Ontology annotations
Description: The process that gives rise to a tendon. This process pertains to the initial formation of a tendon from unspecified parts.
Identifier: GO:0035992
Parent terms: is a anatomical structure formation involved in morphogenesis; part of tendon development
Child terms with annotated genes: tendon cell differentiation (2)
Aspect: biological process
Evidence codes: ISS sequence or structural similarity

Genes annotated directly (1):
- SCX (scleraxis bHLH transcription factor): involved in, ISS

Further genes annotated to more specific terms (1):
- BMP4 (bone morphogenetic protein 4)
